Organism: Rattus norvegicus
Source: Rat Genome Database disease ontology annotations
Evidence codes: ISO sequence orthology

Genes annotated directly (1):
- C1galt1c1 (C1GALT1-specific chaperone 1): ISO from CTD; ISO from OMIM

Disease: Tn polyagglutination syndrome
A hematopoietic system disease that is characterized by red blood cells that agglutinate upon exposure to almost all human sera, but not to autologous serum or the sera of newborns and has material basis in somatic mutation in the C1GALT1C1 gene on chromosome Xq24.
Identifier: DOID:0080520
Synonyms: Galactosyltransferase Deficiency; POLYAGGLUTINABLE ERYTHROCYTE SYNDROME; TN POLYAGGLUTINATION SYNDROME, SOMATIC; TNPS; Tn Syndrome
Parent terms: is a syndrome; is a polyagglutination
